oxidized DNA binding
Rattus norvegicus, Gene Ontology annotations

Binding to a DNA region containing an oxidized residue.

Identifier: GO:0032356
Synonyms: oxidised DNA binding
Parent terms: is a damaged DNA binding
Child terms with annotated genes: oxidized purine DNA binding (10); oxidized pyrimidine DNA binding (2)
Aspect: molecular function
Evidence codes: ISO sequence orthology

Genes annotated directly (1):
- Xrcc1 (X-ray repair cross complementing 1): enables, ISO

Further genes annotated to more specific terms (10):
Blm Msh2 Msh6 Mutyh Ogg1 Pot1 Recql4 Rps3 Rps3l1 Wrn
